dephospho-CoA kinase activity
Pseudomonas aeruginosa PAO1, Gene Ontology annotations

Catalysis of the reaction: 3'-dephospho-CoA + ATP = ADP + CoA + 2 H+.

Identifier: GO:0004140
Parent terms: is a kinase activity; is a phosphotransferase activity, alcohol group as acceptor
Aspect: molecular function
Evidence codes: IBA biological aspect of ancestor; IEA electronic annotation

Genes annotated directly (1):
- coaE (dephospho-CoA kinase): enables, IEA; IBA
